Organism: Rattus norvegicus
Source: miEAA, GO Annotations indirect mature

microRNAs (6):
rno-miR-181a-5p, rno-miR-27a-5p, rno-miR-30a-5p, rno-miR-30b-5p, rno-miR-30c-5p, rno-miR-34a-5p

microRNA set: negative regulation of telomerase activity (GO:0051974)
